Organism: Gallus gallus
Source: miEAA, miRBase Seed family mature

microRNAs (1):
- gga-miR-490-5p

microRNA set: CAUGGAU
